RCC2-AS1 (RCC2 antisense RNA 1)
Homo sapiens, LncTarD

Targets, other relation (1):
- RCC2 (regulator of chromosome condensation 2): Lung cancer, interact with protein, epithelial to mesenchymal transition(+);cell autophagy(+); PMID 29913439
